poly(U)-specific exoribonuclease activity, producing 3' uridine cyclic phosphate ends
Drosophila melanogaster, Gene Ontology annotations

Catalysis of the reaction: a 3'-end uridylyl-uridine-RNA = a 3'-end 2',3'-cyclophospho-uridine-RNA + uridine.

Identifier: GO:1990838
Parent terms: is a 3'-5'-RNA exonuclease activity
Aspect: molecular function
Evidence codes: IBA biological aspect of ancestor; IEA electronic annotation; ISS sequence or structural similarity

Genes annotated directly (1):
- CG16790 (uncharacterized protein): enables, ISS; IBA; IEA
